Set: ZNF835 human tf ARCHS4 coexpression
Species: Homo sapiens
Database: Enrichr library ARCHS4 TFs Coexp
Set type: genes whose expression correlates most with the named gene across public RNA-seq samples
Resource: http://amp.pharm.mssm.edu/archs4

Genes (299):
XPNPEP3, SGK3, RP11-231P20.2, CEP41, ADAM29, ZBTB8A, LRMDA, RP11-346I3.2, FUT1, PGBD4, EFCAB11, NIFKP4, GTF2H5, ZNF662, ZNF969P, KB-1980E6.2, EML6, RP11-113D6.10, E2F3P2, CEP43, PRR19, CTD-2245F17.3, RP11-809N15.3, PLD5, CCNI2,
TMEM213, RP11-24B13.2, VENTX, KCNG4, RP11-15G8.1, MPLKIP, ASPA, KIAA1210, C4orf36, SLC25A16, NRDE2, RP11-111M22.2, CCDC30, OTUD6A, SDCCAG8, RPS6KA5, ARL17B, ZNF286B, SNTG1, RP11-229P13.2, ZNF70, RP11-10O17.1, RP11-586D19.1, ZKSCAN3, FLJ42102,
LYRM1, RP1-34L19.1, NCR1, EIF3EP2, YIPF4, TFAP4, ZNF814, ZNF283, PRKN, ALG11, HOGA1, ZBTB8B, RP11-354K4.1, ADGRD2, RSKR, SLIRP-OT1, CIBAR1P2, Z97634.3, RDH13, SLC36A2, CTD-2521M24.4, TMEM192, MTFMT, RP11-292B8.2, GLB1L3,
RP11-77H9.1, PDE11A, FAAP24, AC111200.2, U2AF1L4, F2RL3, ZNF891, HYKK, SPATA17, YWHAQP5, AP003068.18, RP5-1000K24.2, MARVELD2, ZNF788P, TRIM73, RP1-296G17.3, ZNF665, AFG2A, MTHFD2P1, ZNF713, CA5A, UQCRHL, NUGGC, CATIP, FFAR4,
LYRM4, AC008132.13, GALR1, TMEM239, ZNF570, CTC-281F24.3, IZUMO2, AL353898.1, AP006285.1, PXMP4, CYP4F8, RP11-270M14.1, CTB-134H23.3, OPA3, ZNF793, ALG14, AMD1P4, KIF6, RP11-386I23.1, AC110926.4, CRPPA, FAM153CP, PDCD6IPP2, AP1S3, CH17-472G23.2,
NTNG1, RILPL1, AC005752.10, ZNG1C, MLLT3, MIDEAS, EFCAB12, MEMO1, RPP14, SLITRK5, GSG1, FBXO43, NUCLEOLINP1, PCDHB1, SCRG1, AC007040.11, PRSS27, GYG2P1, CATSPERB, GPR155, PAQR7, USHBP1, PRXL2C, PCDHGA6, AC073551.1,
STPG1, RP11-290O12.1, C1orf167, HMGB1P39, MOGAT3, TMEM116, NOVA2, MORN3, DISP2, ETFBKMT, PCBD2, PCDHA9, OLA1P2, ZNF674, RP11-462B18.1, ZCWPW2, PDZD7, RAD51D, POLN, DMAC2L, OR7D2, SPACA6, ZNF785, MDS2, MPV17L,
TMEM145, ZNF382, OLA1P3, MYO15A, SERF1A, HINFP, C2orf81, TSLIG3C, ZNF716, PPP5D1P, TRIML2, GUSBP2, C2orf92, TLCD2, FAM107A, CHST5, RNF222, MARCKSL1P2, ANKRD62, SLC35E3, ZNF506, RP11-694O4.1, KCTD19, CMC2, PLA2G4C,
ACOXL, ZNF8, MRLN, OLAH, LRTOMT, BPNT1, ZNF26, CFAP97D1, SLC30A2, LRRC74B, RP11-358L22.2, CEACAM19, PIAS2, MRPS17P1, PAAF1, TRMT9B, RP11-515E23.1, AC016712.1, ZNF99, ATP1A4, CTD-2554C21.2, H4C15, FANCD2OS, CNR2, ZNF347,
RP11-307A17.2, ZNF333, SEPTIN14, ZNF568, SLC25A45, SPECC1, MCF2L2, ZNF527, CABP4, CMB9-22P13.1, AP4S1, LPO, FAM221A, RP11-628J14.1, WBP2NL, PCDHA5, FOXP1, ACTG1P9, ZBTB25, ZNF714, FBXO48, GEMIN6, RP11-362F19.2, ZNF556, ASB18,
SCLY, AP006285.2, P2RX5-TAX1BP3, GTF2IRD2, PDE4C, XKR9, GTF2IP7, CEACAM22P, ZNF726, SUZ12P1, RP11-74M13.4, RIPPLY3, TMEM105, RP11-648O15.1, NIM1K, CATSPER2, TNRC6B, ONECUT3, AC156455.2, CIROZ, TOGARAM2, RP11-484L7.1, NPFFR1, FBXL20, PTGES3L,
CRX, SSTR2, SPATA6L, RP1-217P22.2, SPRYD4, PKD1L2, MAS1, HCAR1, TTPAL, CATSPERG, MTND4P30, AC073065.3, ZNF829, PCDHA4, PDE6B, KIR3DX1, GPLD1, CCR4, COX18, RP11-730A19.5, ZNF773, RP11-646I6.3, FAM124A, BNIP3P28
